GO term: chloride transmembrane transport
Species: Macaca mulatta
Database: Gene Ontology annotations
Description: The process in which chloride is transported across a membrane.
Identifier: GO:1902476
Parent terms: is a chloride transport; is a monoatomic anion transmembrane transport
Aspect: biological process
Evidence codes: IBA biological aspect of ancestor; IEA electronic annotation; ISS sequence or structural similarity

Genes annotated directly (2):
- CFTR (CF transmembrane conductance regulator): involved in, IBA; IEA; ISS
- GABRB2 (gamma-aminobutyric acid type A receptor subunit beta2): involved in, IEA; IBA; ISS

Genes annotated directly: involved in, IEA (49):
- CLIC1 (chloride intracellular channel 1)
- SLC6A1 (solute carrier family 6 member 1)
- CLCN1 (chloride voltage-gated channel 1)
- CLCA4 (chloride channel accessory 4)
- ANO3 (anoctamin 3)
- MFSD8 (major facilitator superfamily domain containing 8)
- CLCN6 (chloride voltage-gated channel 6)
- SLC4A1 (solute carrier family 4 member 1)
- CLIC2 (chloride intracellular channel 2)
- AQP6 (aquaporin 6)
- SLC12A4 (solute carrier family 12 member 4)
- ANO7 (anoctamin 7)
- SLC12A6 (solute carrier family 12 member 6)
- CLIC3 (chloride intracellular channel 3)
- SLC12A2 (solute carrier family 12 member 2)
- SLC4A9 (solute carrier family 4 member 9)
- CLCC1 (chloride channel CLIC like 1)
- TMC4 (transmembrane channel like 4)
- TTYH1 (tweety family member 1)
- SLC12A7 (solute carrier family 12 member 7)
- VWF (von Willebrand factor)
- CLCNKB (chloride voltage-gated channel Kb)
- SLC18B1 (solute carrier family 18 member B1)
- CLIC6 (chloride intracellular channel 6)
- SLC1A1 (solute carrier family 1 member 1)
- SLC12A9 (solute carrier family 12 member 9)
- CLIC4 (chloride intracellular channel 4)
- ANO5 (anoctamin 5)
- SLC4A8 (solute carrier family 4 member 8)
- CLCA2 (chloride channel accessory 2)
- SLC12A5 (solute carrier family 12 member 5)
- SLC1A3 (solute carrier family 1 member 3)
- ANO8 (anoctamin 8)
- LOC715292 (calcium-activated chloride channel regulator 1-like)
- CLCA1 (chloride channel accessory 1)
- LOC703259
- KCNK1 (potassium two pore domain channel subfamily K member 1)
- SLC12A3 (solute carrier family 12 member 3)
- SLC12A1 (solute carrier family 12 member 1)
- LRRC8A (leucine rich repeat containing 8 VRAC subunit A)
- SLC12A8 (solute carrier family 12 member 8)
- SLC6A2 (solute carrier family 6 member 2)
- SLC4A2 (solute carrier family 4 member 2)
- CLCN2 (chloride voltage-gated channel 2)
- TTYH3 (tweety family member 3)
- TTYH2 (tweety family member 2)
- CLCN3 (chloride voltage-gated channel 3)
- LOC100425888
- ANO4 (anoctamin 4)

Genes annotated directly: involved in, IEA; IBA (14):
ANO1, ANO10, ANO6, BEST1, BEST3, CLCN4, GABRA1, GABRA2, GABRB3, GLRA2, GLRA3, GLRA4, GLRB, SLC26A7

Genes annotated directly: involved in, IBA (22):
SLC26A10 GABRA3 GABRE GABRQ SLC26A8 SLC26A6 GABRG3 SLC26A11 SLC26A2 CLCN5 GABRR2 BEST4 GABRA5 SLC26A1 GABRR1 SLC26A4 GABRR3 SLC26A3 GABRG1 SLC26A5 GABRA6 BEST2

Genes annotated directly: involved in, IBA; IEA (8):
- GLRA1 (glycine receptor alpha 1)
- GABRP (gamma-aminobutyric acid type A receptor subunit pi)
- GABRD (gamma-aminobutyric acid type A receptor subunit delta)
- GABRA4 (gamma-aminobutyric acid type A receptor subunit alpha4)
- CLCN7 (chloride voltage-gated channel 7)
- GABRB1 (gamma-aminobutyric acid type A receptor subunit beta1)
- SLC26A9 (solute carrier family 26 member 9)
- GABRG2 (gamma-aminobutyric acid type A receptor subunit gamma2)
